Glyceric acid
Homo sapiens, Harmonizome dataset MW Enzyme Metabolite Associations

A trionic acid that consists of propionic acid substituted at positions 2 and 3 by hydroxy groups. (Chemical Entities of Biological Interest Ontology, CHEBI_33508)

Link: https://www.kegg.jp/entry/C00258
Set type: metabolite
Association: protein-metabolite associations from low-throughput or high-throughput metabolomics studies
Measurement: association by data aggregation

Genes (7):
- ALDH1B1 (aldehyde dehydrogenase 1 family member B1)
- ALDH2 (aldehyde dehydrogenase 2 family member)
- ALDH3A2 (aldehyde dehydrogenase 3 family member A2)
- ALDH7A1 (aldehyde dehydrogenase 7 family member A1)
- ALDH9A1 (aldehyde dehydrogenase 9 family member A1)
- GLYCTK (glycerate kinase)
- GRHPR (glyoxylate and hydroxypyruvate reductase)
